Organism: Homo sapiens
Source: HGNC gene groups

Members (9):
SCN4A, SCN11A, SCN2A, SCN9A, SCN8A, SCN3A, SCN1A, SCN10A, SCN5A

Gene group: Sodium voltage-gated channel alpha subunits
Sodium channels are voltage-gated sodium-selective ion channels present in the membrane of most excitable cells. Sodium channels comprise of one pore-forming α subunit, which may be associated with either one or two beta subunits. Alpha-subunits consist of four homologous domains (I–IV), each containing six transmembrane segments (S1–S6) and a pore-forming loop. The positively charged fourth transmembrane segment (S4) acts as a voltage sensor and is involved in channel gating.
Identifier: HGNC group 1203
Parent terms: subgroup of Sodium voltage-gated channels (SCN)
